maintenance of translational fidelity
Aspergillus nidulans FGSC A4, Gene Ontology annotations

Suppression of the occurrence of translational errors, such as codon-anticodon mis-paring, during the process of translation of a protein using an mRNA template.

Identifier: GO:1990145
Parent terms: is a macromolecule biosynthetic process; part of translation
Aspect: biological process
Evidence codes: IBA biological aspect of ancestor; IEA electronic annotation

Genes annotated directly (3):
- rpL3 (ribosomal 60S subunit protein L3): involved in, IEA
- cox5b (cytochrome c oxidase subunit IV): involved in, IEA
- ANIA_04073 (ribosomal 40S subunit protein S12): involved in, IBA; IEA
